Organism: Mus musculus
Source: MSigDB 2026.2.Mm, GO biological process

Members (12):
- Snx27 (sorting nexin family member 27)
- Kcne1 (potassium voltage-gated channel, Isk-related subfamily, member 1)
- Kcnrg (potassium channel regulator)
- Fxyd2 (FXYD domain-containing ion transport regulator 2)
- Ank3 (ankyrin 3, epithelial)
- Mtnr1b (melatonin receptor 1B)
- Kcne3 (potassium voltage-gated channel, Isk-related subfamily, gene 3)
- Kcne2 (potassium voltage-gated channel, Isk-related subfamily, gene 2)
- Crbn (cereblon)
- Kcnab1 (potassium voltage-gated channel, shaker-related subfamily, beta member 1)
- Pten (phosphatase and tensin homolog)
- Kcnq1 (potassium voltage-gated channel, subfamily Q, member 1)

Gene set: GOBP_NEGATIVE_REGULATION_OF_POTASSIUM_ION_TRANSMEMBRANE_TRANSPORTER_ACTIVITY
negative regulation of potassium ion transmembrane transporter activity
Exact source: GO:1901017
